Gene list: LINC01665
Species: Homo sapiens
Database: Enrichr library lncHUB lncRNA Co-Expression
Set type: genes whose expression correlates most with the named gene across public RNA-seq samples
Resource: https://amp.pharm.mssm.edu/lnchub/

Genes (100):
AGBL5, ALG8, AP3M1, ATP5PF, ATP6V0B, ATP6V1G3, C1GALT1C1L, CAAP1, CCDC166, CCDC87, CIAO1, COX6A1, COX7B, COX8C, COXFA4, CRIPT, CRISP3, CT45A1, CT45A10, CT45A2, CT45A3, CT45A5, CT45A6, CT45A7, CT45A8,
CT45A9, CT55, CTAG1A, CTAG1B, CTCFL, CTSF, DPEP3, ECD, EMX2, FAM177B, FAM90A1, FGF18, FMOD, GAGE1, HHIPL2, HOXB2, IMPG2, ITGA10, KCTD21, LHX1, LRRC52, LSM1, LYPD6B, MAGEA10, MAGEC1,
MAGEC2, MEIOC, MRPL3, MRPS16, MSGN1, MUC5AC, NARS2, NAXE, NDUFB9, NDUFC2, NDUFC2-KCTD14, NR2F6, NT5C1B-RDH14, NUPR2, OST4, PAGE1, PDCD6, PDCL2, POLR1B, POLR2K, PRSS21, RCE1, RCN2, SCGB1D2, SLC20A1,
SLC30A6, SOX12, SPCS1, SPTBN2, TATDN1, TIMMDC1, TMEM221, TMEM61, TOP6BL, TP53TG3, TP53TG3B, TP53TG3C, TP53TG3D, TP53TG3E, TP53TG3F, TRIM77, TSNAX, UBE2Q2P16, UGT2B11, UTP20, VCY, VCY1B, WT1, ZBTB9, ZNF467
